Organism: Homo sapiens
Source: Enrichr library DisGeNET
Set type: genes associated with a disease
Resource: https://www.disgenet.org

Genes (20):
AKT1, HIF1A, MAPK1, TP53, GNAS, APC, REG4, MAP2K1, VIM, CDH2, KRAS, PIK3CA, EPHB2, MUC2, MAP2K7, CDH1, PIK3CD, PIK3CB, PIK3CG, MUC5AC

Set: Pseudomyxoma Peritonei
